Organism: Homo sapiens
Source: HGNC gene groups

Members (26):
ACTL6B, SS18L1, BCL7A, ARID1B, SMARCD3, SMARCA2, SMARCB1, SMARCD2, SMARCC2, DPF2, PHF10, SMARCE1, BCL11B, ACTL6A, ARID1A, SMARCC1, BCL11A, ACTB, BCL7B, SMARCD1, SS18, DPF3, SMARCA4, DPF1, BRD9,
BCL7C

Gene group: BAF complex subunits
References: PMID:22442726, PMID:23644491.
Identifier: HGNC group 1604
Parent terms: subgroup of SWI/SNF related BAF chromatin remodeling complexes
